Transcription factor: ZNF878 (zinc finger protein 878)
Species: Homo sapiens
Database: ChEA3 tissue library, circulatory
Content: genes co-expressed with the factor in samples of this tissue

Co-expressed genes (300):
MTHFD1, DCLRE1B, DDIAS, ZNF833P, PLS1, ZNF887P, RUMY3, FAM27B, TCOF1, GPR3, FBXO5, UBE2FP1, TMEM74, ELMOD1, DNMT1, VN1R81P, ERCC6L, LY6D, ETV4, YWHAB, DKC1, MTMR8, MCM6, PA2G4, DAZAP1,
DAP3P2, TPX2, AC006449.1, AC006449.2, TSACC, DUSP9, PARP2, CSE1L, SAPCD2, TRIP13, DTL, ITPKA, EXO1, TUBB4B, TUBA1C, MELK, RP11-381E24.1, HAT1, NUDC, RP11-320L11.2, CHAF1A, GEMIN8P4, MND1, SRRT, EZH2,
RP13-685P2.7, HNRNPAB, TOMM40, IPO4, HSPD1, TIGD3, CCDC86, NOLC1, EBNA1BP2, NOP56, SSRP1, CSTF2, PKMYT1, CCNE1, TEAD4, MAPRE1, SPATA22, PDSS1, MTFR2, NOP2, BOP1, C5orf34, PCNA, TMED6, AATF,
RP11-727A23.1, PLK1, HASPIN, DDX12P, CDC20, SF3A3, ZWINT, E2F1, TRAIP, GRB14, CDCA5, ORC1, SUV39H1, MCM3, CCDC116, PSRC1, PFN1, CDC6, AC254944.1, NKRF, DFFBP1, UTP14A, TOMM34, AC004383.3, LAS1L,
SMYD5, NOC2L, PSMC3IP, HDGF, ZNF473, CTC-459F4.6, CCT5, RRP9, TUBA1B, PRMT5, TEX14BP, ATAD3A, DSCC1, GAGE13, DLL3, LTV1, UBE2S, CITED1, GSPT1, YBX1, KIFC1, APOBEC3B, SACK1D, RANBP1, GPATCH4,
FARSB, OTX1, TK1, DONSON, BCO1, CDT1, NSUN2, FOXM1, MYBL2, FAM81A, ATIC, STIP1, RFC3, PIMREG, GINS2, AUNIP, MCM5, POLA2, PAQR4, FANCA, KIF4A, USP1, PPIH, FEN1, AC073415.2,
ATP5MC1P4, C1QBP, ASS1P12, SERPINA6, RECQL4, HLA-DOB, CCT2, ETF1, CDCA3, GPRIN1, DDX11, ACOT7, GMPS, POC1A, SRSF9P1, CAMSAP3, MCM4, UTP4, PSME3, KIF23, BRSK2, TACC3, RHEBL1, CENPN, UBE2C,
BCL2L12, AIFM1, MCM10, RRP1, KIF2C, MCM2, OR2B6, PTGES3, ATP5F1B, KCTD14, GPBAR1, RP11-22B23.1, CCNO, MCM7, OIP5, COQ3, ASF1B, ACRV1, GNL3LP1, PLP2, CKAP2L, ATAD2, WDR5, CRYBG2, FAM74A3,
TMEM52, SKA3, ADGRB1, KIF18B, GRWD1, C1GALT1C1L, KREMEN2, DQX1, GOT2, GAD1, CTNNBL1, CENPA, MRTO4, PROC, TEDC2, KCNK7, PRR22, TIMELESS, RACGAP1, HUS1B, CDC45, SF3A1, KIF18A, RUVBL1, NRDC,
ABCF2, CTPS1, KARS1, SLC35G1, CSPG5, RFWD3, TCF19, TTK, PLPPR1, SNRPB, NCAPH2, H2AX, CENPO, CHTF18, WBP11, CDCA8, USP10, NCAPG2, GMNN, KIAA0319, CNDP2, POLD2, DDI2, RP11-551L14.7, RP11-231P20.5,
BRIX1, RP4-800M22.1, RMI2, CDRT15P10, RP11-111H13.1, PRPF4, CDKN3, CFL1P5, DNAJC9, CFAP90, GPRC5D, SLBP, CDCA2, SEPTIN14P2, DDX39B, WDR77, HSD17B10, ATAD3B, MRPL3, SMPD4, CTD-2124B8.2, POLE2, E2F2, WDR62, DROSHA,
ADISSP, PRELID1, PRPF19, DEPDC1B, USP39, FBXL16, AURKA, TATDN2, CENPH, PLEK2, ALYREF, NMU, RFC2, PRR5-ARHGAP8, XPO1, ZDHHC22, AURKB, SHISA8, ZNF256, XRCC6, ZBED10P, C8orf33, GCSHP5, RP11-392E22.9, IL22RA1
